positive regulation of pigment cell differentiation
Homo sapiens, Gene Ontology annotations

Any process that activates or increases the frequency, rate or extent of pigment cell differentiation.

Identifier: GO:0050942
Synonyms: up regulation of pigment cell differentiation; up-regulation of pigment cell differentiation; upregulation of pigment cell differentiation
Parent terms: is a positive regulation of cell differentiation; is a positive regulation of developmental pigmentation; is a regulation of pigment cell differentiation
Regulates: positively regulates pigment cell differentiation
Child terms with annotated genes: positive regulation of melanocyte differentiation (1)
Aspect: biological process
Evidence codes: IDA direct assay

Genes annotated directly (2):
- BLOC1S5 (biogenesis of lysosomal organelles complex 1 subunit 5): involved in, IDA PMID:17182842
- BLOC1S6 (biogenesis of lysosomal organelles complex 1 subunit 6): involved in, IDA PMID:17182842

Further genes annotated to more specific terms (1):
- ZEB2 (zinc finger E-box binding homeobox 2)
